Organism: Mus musculus
Source: MSigDB 2026.2.Mm, Mammalian Phenotype Ontology

Members (25):
Adarb1, Akap5, Arc, Atad1, Cacng2, Cacng8, Cdc42ep4, Dlg4, Gpr158, Gria1, Gria2, Gria4, Grin1, Grin2b, Kalrn, Mapk8ip2, Nlgn3, Ppp1r9b, Rps6ka3, Shisa7, Shisa9, Slc17a6, Stx1b, Syngap1, Vrk3

Set: MP_ABNORMAL_AMPA_MEDIATED_SYNAPTIC_CURRENTS
change in the measured amplitude, current density or duration of response to stimulation of AMPA receptors
Exact source: MP:0002885
